Organism: Schizosaccharomyces pombe
Source: Gene Ontology annotations
Aspect: cellular component
Evidence codes: IBA biological aspect of ancestor

Genes annotated directly (2):
- rvb2 (chaperone, AAA family ATPase Rvb2): part of, IBA
- rvb1 (chaperone, AAA family ATPase Rvb1): part of, IBA

GO term: R2TP complex
A highly conserved protein complex comprised of two ATP-dependent DNA helicases (Rvb1p and Rvb2p in yeast, Pontin52 and Reptin52 in humans), Pih1p in yeast or PIH1D1 in humans, and Tah1 in yeast or RPAP3 in humans. The complex associates with Hsp90 and is thought to have a role in assembly of large protein or protein/nucleic acid complexes. In this role it is involved in multiple processes such as box C/D snoRNP biogenesis, phosphatidylinositol-3 kinase-related protein kinase (PIKK) signaling, RNA polymerase II assembly, and others.
Identifier: GO:0097255
Parent terms: is a protein-containing complex
